PROPORTION OF ACTIVATED MICROGLIA (MIDFRONTAL CORTEX)
Homo sapiens, Enrichr library GWAS Catalog 2025

Set type: genes mapped to variants associated with a trait
Resource: https://www.ebi.ac.uk/gwas

Genes (9):
SKOR1, HTR2B, CFAP46, PSMD1, MAP2K5, FAT3, AAGAB, RXRG, ARMC9
